tRNA methylation
Saccharomyces cerevisiae S288C, Gene Ontology annotations

The posttranscriptional addition of methyl groups to specific residues in a tRNA molecule.

Identifier: GO:0030488
Parent terms: is a RNA methylation; is a tRNA modification
Child terms with annotated genes: tRNA nucleoside ribose methylation (6); tRNA N1-guanine methylation (2); tRNA C5-cytosine methylation (1); mitochondrial tRNA methylation (1); tRNA (guanine-N7)-methylation (2)
Aspect: biological process
Evidence codes: IBA biological aspect of ancestor; IDA direct assay; IEA electronic annotation; IMP mutant phenotype; TAS traceable author statement

Genes annotated directly (21):
- TRM8 (tRNA (guanine46-N7)-methyltransferase): involved in, IDA PMID:12403464; IBA
- TRM5 (tRNA (guanine) methyltransferase): involved in, IEA
- ABP140 (tRNA(Thr) (cytosine(32)-N(3))-methyltransferase): involved in, IMP PMID:21518804; IMP PMID:21518805
- TRM44 (tRNA (uracil) methyltransferase): involved in, IDA PMID:18025252; IMP PMID:18025252; TAS; IBA
- TRM10 (tRNA (guanine(9)-N(1))-methyltransferase): involved in, IDA PMID:12702816
- TYW3 (tRNA methyltransferase TYW3): involved in, IDA PMID:16642040; IMP PMID:16642040; IBA
- TRM112 (RNA methylation protein TRM112): involved in, IDA PMID:15899842; IMP PMID:15899842
- MSS1 (Mss1p): involved in, IBA
- PPM2 (tRNA methyltransferase PPM2): involved in, IDA PMID:16642040; IMP PMID:16642040; IBA
- TRM9 (tRNA (carboxymethyluridine(34)-5-O)-methyltransferase): involved in, IDA PMID:14645538; IBA
- NCL1 (tRNA (cytosine-C5-)-methyltransferase): involved in, IDA PMID:10445884; IEA
- TRM11 (tRNA (guanine-N2-)-methyltransferase): involved in, IDA PMID:15899842; IMP PMID:15899842
- TRM13 (tRNA:m4X modification enzyme): involved in, IDA PMID:17242307; IMP PMID:17242307; TAS; IEA; 1 more
- TRM7 (tRNA methyltransferase TRM7): involved in, IEA
- GCD10 (tRNA 1-methyladenosine methyltransferase subunit GCD10): involved in, IDA PMID:10330157; IDA PMID:10779558; IEA
- RTT10 (tRNA (34-2'-O)-methyltransferase regulator RTT10): involved in, IBA
- TRM12 (tRNA(Phe) (4-demethylwyosine(37)-C(7)) aminocarboxypropyltransferase): involved in, IDA PMID:16005430; IBA
- TRM3 (tRNA (guanosine(18)-2'-O)-methyltransferase): involved in, IDA PMID:9917067; IEA; IBA
- GCD14 (tRNA 1-methyladenosine methyltransferase subunit GCD14): involved in, IDA PMID:10330157; IDA PMID:10779558; IEA; IBA
- TRM82 (Trm82p): involved in, IDA PMID:12403464
- TRM1 (tRNA (guanine26-N2)-dimethyltransferase): involved in, IMP PMID:2426253; IEA

Complexes and other annotated entities (3):
- TRM11-TRM112 tRNA (m2G10) methyltransferase complex: involved in, IDA PMID:15899842
- trm8-trm82 tRNA (guanine-N(7)-)-methyltransferase: involved in, IDA PMID:12403464
- tRNA (adenine(58)-N(1))-methyltransferase complex: involved in, IDA PMID:10330157

Further genes annotated to more specific terms (1):
TRM732
